Organism: Caenorhabditis elegans
Source: WormEnrichr library GO Molecular Function 2018
Set type: genes annotated to a Gene Ontology molecular function

Genes (48):
- cpz-1 (Cathepsin Z-1)
- clp-7 (Calpain catalytic domain-containing protein)
- R07E3.1 (Papain family cysteine protease;Pept_C1 domain-containing protein)
- cpr-1 (Gut-specific cysteine proteinase)
- Y51A2D.8 (Cysteine proteinase)
- F32H5.1 (Peptidase C1A papain C-terminal domain-containing protein)
- F15D4.4 (Peptidase C1A papain C-terminal domain-containing protein)
- cpr-5 (Cathepsin B-like cysteine proteinase 5)
- tra-3 (Calpain-5)
- tag-196 (Cathepsin F)
- lgmn-1 (legumain)
- usp-5 (Ubiquitin carboxyl-terminal hydrolase)
- math-33 (Ubiquitin carboxyl-terminal hydrolase 7)
- csp-1 (Caspase A subunit p16)
- Y51A2D.1 (Pept_C1 domain-containing protein)
- cpz-2 (cathepsin X)
- cpr-3 (Cathepsin B-like cysteine proteinase 3)
- cpr-4 (Cathepsin B-like cysteine proteinase 4)
- csp-2 (Putative inactive caspase subunit p14)
- Y40H7A.10 (Cathepsin L-like proteinase)
- Y113G7B.15 (Pept_C1 domain-containing protein)
- sep-1 (Separin homolog sep-1)
- usp28 (USP domain-containing protein;putative ubiquitin carboxyl-terminal hydrolase K02C4.3)
- ZK430.5 (separase)
- C32B5.7 (Peptidase C1A papain C-terminal domain-containing protein)
- atg-4.1 (Cysteine protease atg-4.1)
- T05H10.1 (Ubiquitin carboxyl-terminal hydrolase 47)
- Y71H2AM.25 (Peptidase C1A papain C-terminal domain-containing protein)
- clp-6 (Calpain catalytic domain-containing protein)
- tag-329 (Cysteine proteinase)
- W07B8.4 (Peptidase C1A papain C-terminal domain-containing protein)
- R09F10.1 (Papain family cysteine protease)
- ced-3 (Cell death protein 3 subunit p17)
- K02E7.10 (Peptidase C1A papain C-terminal domain-containing protein)
- atg-4.2 (Cysteine protease atg-4.2)
- cpr-6 (Cathepsin B-like cysteine proteinase 6)
- F26E4.3 (putative peptidase C1-like protein F26E4.3)
- fce-2 (CAAX prenyl protease 2)
- Y71H2AR.2 (Peptidase C1A papain C-terminal domain-containing protein)
- cpr-9 (Peptidase C1A papain C-terminal domain-containing protein)
- clp-1 (Calpain clp-1)
- clp-4 (Calpain clp-4)
- cpl-1 (Cathepsin L-like)
- clp-3 (Calpain catalytic domain-containing protein)
- C32B5.13 (Peptidase C1A papain C-terminal domain-containing protein)
- cpr-2 (Peptidase C1A papain C-terminal domain-containing protein)
- Y65B4A.2 (Peptidase C1A papain C-terminal domain-containing protein)
- cpr-8 (Peptidase C1A papain C-terminal domain-containing protein)

Gene list: cysteine-type endopeptidase activity (GO:0004197)
